GO term: regulation of Wnt signaling pathway, planar cell polarity pathway
Species: Gallus gallus
Database: Gene Ontology annotations
Description: Any process that modulates the frequency, rate or extent of Wnt signaling pathway, planar cell polarity pathway.
Identifier: GO:2000095
Synonyms: regulation of PCP pathway; regulation of Wnt receptor signaling pathway, planar cell polarity pathway; regulation of Wnt receptor signalling pathway, planar cell polarity pathway; regulation of Wnt-activated signaling pathway, planar cell polarity pathway
Parent terms: is a regulation of non-canonical Wnt signaling pathway
Regulates: regulates Wnt signaling pathway, planar cell polarity pathway
Child terms with annotated genes: positive regulation of Wnt signaling pathway, planar cell polarity pathway (2)
Aspect: biological process
Evidence codes: IBA biological aspect of ancestor; IEA electronic annotation

Genes annotated directly (2):
- DACT1 (dishevelled binding antagonist of beta catenin 1): involved in, IBA; IEA
- NPHP3 (nephrocystin 3): involved in, IEA

Further genes annotated to more specific terms (2):
- DAB2 (DAB adaptor protein 2)
- NKD1 (naked cuticle homolog 1)
